Organism: Homo sapiens
Source: GTRD 20.06 (part 2 of 10)
Method: at least one ChIP-seq meta-cluster of the factor in the promoter, -1000 to +100 bp from the transcription start site

Bound genes, continued:
CABP4, NSFL1C, AKT1S1, TIPIN, ATAD3C, ENSG00000280184, ENSG00000257275, RPRML, NIBAN3, PSD4, SULT1A1, SLC11A2, RNU5A-1, RAI14, AL160411.1, IKZF2, AC068205.2, MIR4447, WNT5A-AS1, ENSG00000223768, DLX1, CD36, SLAMF6, GRIPAP1, CDH12,
NID2, ZC3H13, ENSG00000253266, GPR137, RNA5SP82, CCDC74BP1, BTBD1, LINC02504, ANAPC2, LOC317727, RAP1GDS1, MBD2, IGLV3-19, SMARCAD1, CREB3L4, ENSG00000213046, NQO1-DT, GNA15-DT, INTS1, FAM161A, SPATA13-AS1, USP29, PDE6D, KIF7, PCMTD1,
HCG20, LRP8, ENSG00000257802, ENSG00000258569, PCBD1, ENSG00000259990, RNU1-108P, ENSG00000226659, LOC100421165, MIR4533, AC008083.3, DDIT4L, MPDU1-AS1, MAP4K1, PABPC1, CEACAM16, ATP6V1C1, AHDC1, FEZ2, SMNDC1, CCDC7, RN7SKP15, ALOX5, CYP4F22, RN7SKP129,
ADAMTSL3, ZNF426, LOC101929457, LINC01609, MTNR1B, ABCC4, RBM6, RPS4XP3, ITGA10, ENSG00000205056, GOLT1A, MIR4477B, ENSG00000188086, MT3, ENSG00000225938, SNORA16B, ANKRD45, NOL4, GAD2, STX16, TMEM253, ENSG00000249460, ENSG00000215571, OTUD7B, TMC5,
KRT8P49, TAMM41, KBTBD13, NME6, FGF13-AS1, NRARP, AC008686.1, ZNF383, ZNF121, ESRP2, TTBK2, SI, SLC35E1, RHAG, CXCL2, DCLRE1C, NXNL2, BUD31, ATP6V1F, PRIMA1, AL360268.2, SURF4, SP4, ENSG00000261882, ZNF544,
REG4, SACK1F, AL160291.1, FAM216A, PDIK1L, CETN3, AP004609.3, AL583810.3, MRM3, IL1R2, LOC107986453, RPS2P4, RNU6-432P, ZFX-AS1, MYCBP2, LOC124904795, ENSG00000255104, ARPC4, RNU6-1050P, AC093459.1, ST6GAL1, ENSG00000268744, RARA, NUP42, LINC01347,
ENSG00000260174, ENSG00000229947, MIR4515, KCNK4, ENSG00000226040, LMX1A, MCFD2, EMC2, PAX4, ACSS1, HPR, RNU6-140P, USP35, LPGAT1-AS1, ARMC12, TRABD-AS1, AC103925.1, UGT1A13P, CUL3, AC087521.3, DPH5, ENSG00000279599, HSPE1-MOB4, ENSG00000251583, TRAF3IP3,
SNORD116-2, AC027018.1, EIF3F, TOX, ONECUT1, SRRM2, LGALS8, ENSG00000264176, FLYWCH1-AS1, EMX2, PDK3, RPS20P29, EHMT2, H2BC9, PNISR, LINC01474, NMBR, LOC124900246, ENTPD6, MIR6876, ZNF346, DCUN1D4, NXPH2, SLC35D4, EPO,
C3orf80, MIGA2, AC026336.3, ENSG00000180071, AC012615.1, ENSG00000256108, CEP135, FLJ46284, ARTN, ENSG00000230526, CBX4, TMCC1-DT, ENSG00000229367, MDFIC, MIR4281, AL136309.4, EXOC6B, LCORL, PCDHGA7, MTBP, LINC00391, PEX11B, LINC03041, ENSG00000261420, GAL3ST4,
TRIM33, PEX39, CUL2, ZNF674-AS1, DBNDD1, ZFR2, NBPF11, METTL4, FBXO47, AC021678.2, AC007601.2, ENSG00000273961, DEK, CNTNAP4, PPP2R2C, AL034349.1, RPL7A, SPRED2, ENSG00000228432, WHRN, ACKR4, RDH5, PLXNB1, SAMSN1, PARP11-AS1,
MAP4K3, GNG12, TP53I11, AC061975.1, APTX, IGLV1-51, AL133492.1, ENSG00000244879, RUFY4, YPEL4, AC008735.1, DHX32, HPCAL1, LOC105369911, ENSG00000271022, HOMER2, CCT6B, MED10, ENSG00000234004, AL139023.1, ENSG00000214089, PODXL2, GFER, SCARNA13, TRUB1,
MSH5-SAPCD1, RNU6-1310P, KLRC2, U91324.1, RHOD, TMEM69, NCOA5, FBXW12, AC079896.1, ENSG00000231744, LOC124900238, NFKBIA, AL355001.2, TSEN2, KCNK2, CENPQ, MIR3622B, ENSG00000221990, FAM124B, SNRPF, ACO2, EMID1, AKAP8, PRELID3BP11, GTF2H4,
SPAG4, PODNL1, NACAD, RHOF, GATA2, ENSG00000276538, MCUR1, VPS26A, LINC03019, ENPP1, ZNF132, ENSG00000227271, MMD, NUMBL, KDSR, CPEB3, FRS2, LINC02099, PLPPR5, C7orf57, ARMC5, ZNF677, MIR6757, BDNF, AC083843.2,
ENSG00000216624, SMYD4, ZNF572, ENSG00000253258, ENSG00000265758, HES5, TUG1, SAMD4A, LONRF3, AC068389.2, KCNMB4, SNORD7, LINC01895, AL020994.3, TRMT61B, TTC27, POLR3E, FAM161B, ZFAS1, CCN1, ENSG00000265257, SSR4, ENSG00000213080, RAB2A, MRPL18,
MIR4294, CFAP298, CLEC12A, RNVU1-26, MSRA, ZNF18, PGAP2, RNF34, CRYBG3, MDH1B, AC092119.2, FGFBP2, LOC121627959, RN7SL756P, SEC23A-AS1, DOK1, LOC124900540, RASIP1, KCNJ11, ENSG00000253288, PTGR2, ENSG00000249738, BRD3OS, ENSG00000271200, ENSG00000185641,
SELENOT, ALG1L2, ENSG00000180385, MAP1LC3B2, ENSG00000228242, ENSG00000228737, ADGRA2, CNOT1, AC012593.1, VPS53, FFAR4, CLIP2, ENSG00000267322, CFAP107, MIR1205, VPS9D1, RAE1, AC079414.3, DNLZ, AC104825.1, NRBP2, CAPNS1, ENSG00000239332, AL592431.1, RNA5SP162,
SEMA3A, KCNC2, LDC1P, ENSG00000115239, HTR4, IQGAP2-AS1, ENSG00000230142, ENSG00000259786, RAC3, RP1, ENSG00000250049, RAB31, ENSG00000283451, ACHE, SLC71A3P, SMURF1, AC068831.6, ENSG00000174840, DIPK1A, SPATA18, RPL6P10, CASC23, CAMLG, RNA5SP532, ENSG00000279729,
DAG1, SLC38A5, CRAT, PPP1R3G, ENSG00000279491, TARDBP, B3GALNT1, CDS2, POTEC, ENSG00000248554, AL136295.7, ENSG00000223725, EIF2B3, MAP3K3, GJA1, ALX1, LINC02709, NUAK2, RPS15P1, CCDC141, LOC105370670, FAM162B, ERBB3, INHBA, ADIRF,
FAM174B, MGAT2, DARS2, SLF2, LILRA1, AC094104.2, DLAT, ZNHIT1, NOL9, AL035415.1, KRTAP17-1, FAM242A, ENSG00000281938, ENSG00000242960, RASA3, PDGFA-DT, MAST2, MICU3, LARP4B, PCNX2, DNAJB12, TRMT2A, ENSG00000176124, ENSG00000242849, ST3GAL1,
PRR11, PRODH2, AP4E1, TMEM30A-DT, PTPRS, AL096803.4, ENSG00000233659, ENSG00000234894, MAP3K11, SV2C, PEX16, PREX1, C9orf78, PNCK, LOC101927896, ZACN, RNU2-23P, P2RY8, AC009229.3, ENSG00000272259, TAFAZZIN, LRIG3, IL26, ENSG00000276685, PAFAH1B1,
STXBP1, AL157888.1, RABGAP1L-AS1, ENSG00000278986, ENSG00000269181, AANAT, ENSG00000258999, TMEM163, BICC1, ARFGAP2, ZHX3, RNA5SP284, LRRC37A11P, MIR6730, ENSG00000228512, RNF212B, ATP6V0B, NPM1P25, ENSG00000224653, AC015911.2, GNPDA2, AC102797.1, GHRHR, MOGAT1, ARHGAP5,
AC124067.1, RN7SL363P, TRGV7, TCAM1P, ACTL8, ZNF394, LINC00857, SLC35F6, CIB1, HCG9, LOC124900414, XTBD1, ENSG00000214132, CFAP251, PHOX2A, SENP6, LINC02845, HLA-F, ENSG00000137843, SESN3, IFT54, ARL6IP6, KDSR-DT, ENSG00000226081, ENSG00000260057,
CAPRIN2, GMPPA, TTLL1, SNORD115-10, ENSG00000213904, OGFOD2, DALRD3, ARHGEF37, ENSG00000234535, ENSG00000146521, AXDND1, ENSG00000234336, ENSG00000253244, ENSG00000229792, GP1BB, RIDA, RNF121, NDC1, WNT7A, ZNF487, ZZZ3, TMEM38A, CSNK1A1P1, PMS1, PSG4,
ALDH1B1, LOC105371430, RN7SL328P, TRAPPC3, AC005920.4, RPE, RHOBTB2, ENSG00000142539, ENSG00000258524, PPP2R3A, C13orf46, FAM86B1, ENSG00000225839, E2F1, PKD2, AC005523.2, PPM1N, MARK4, ENSG00000227589, MALL, AC012456.2, AC134312.3, ATL1, RPL35A, VN1R71P,
ENSG00000267417, TTC8, AC006157.1, LINC01485, TTLL5, AFG1L, ZNF443, H3P11, PSME3, MIR219A1, KLRC1, ENSG00000268434, ENSG00000256377, ENSG00000205534, SYMPK, RSPH9, RNU6-563P, LOC124903667, ENSG00000233482, NFE2L2, RFX3, KCNA6-AS1, GRAMD1B, NDUFB6, ENSG00000277795,
ENSG00000251550, ENSG00000103832, POGLUT2, SEMG1, CCDC81, AL450344.3, RNU6-694P, MB, AC008280.3, KLF16, CFAP70, RIPK2, AC136475.9, DNAJB3, NUDT16L1, POLR2F-AS1, AMMECR1L, TEX2, SLC9D1, PCDH18, SPMIP8, CATSPERD, CLDN8, DUSP5, AC003988.1,
MIR4726, ANO10, ASZ1, UNC5B, ZNF833P, KIF15, LINC02138, ENSG00000223546, SPTLC1P1, ENSG00000267799, MSH5, TMEM269, PLOD1, WARS2, AHCYP4, KRT18, NAGLU, RNASEK, RPL24P9, LINC01554, TDG, AC074194.1, NETO2, ENSG00000223897, RCC2,
CSNK1G1, GLA, BMP6, ZNF566, PPM1E, IGSF22, RNY1P10, ENSG00000223653, ENSG00000215447, PPM1M, LHX1-DT, ENSG00000277013, RAPGEF6, ENSG00000283525, CCL23, MRPS2, LOC102724178, TRIM15, RPL21P122, ENSG00000235121, SUMO3, WDFY3-AS2, SLC1A2, RBFOX2, MTPAP,
DHRS13, LOC105372187, SELENOOLP, LMX1B, FAIM, ENSG00000283229, TRAJ43, ZNF263, AC025580.3, LOC107983981, AC011498.2, ZNF808, AC120498.8, SYCP1, SS18, PTPRT, ENSG00000224988, ENSG00000232742, TEX26, SIRPB1, NDOR1, SMKR1, TNS1, EPDR1, PRRT1,
ISOC1, HAS2-AS1, LAMA2, NOL11, KATNBL1, CD24, ENSG00000232882, MECR, ENSG00000280033, AKT3, TUBAP1, LINC01890, FOLH1, MTM1, RNY4P29, ENSG00000232815, FOXO4, MIR152, LOC100129344, CFL2, AC091965.1, STIL, MIR188, NEURL1B, MIR4265,
ENSG00000214900, LINC02140, AC008759.2, COQ5, SLC43A1, SLC67A2, SLC7A2, GPR183, CEP95, ONECUT2, CHD2, ZNF582, RPH3AL-AS1, ENSG00000255780, ENSG00000255439, PHLDB3, ENSG00000250853, FEZF1-AS1, AL132765.2, KIF18A, CEP63, KLLN, TTLL12, ENSG00000280332, MIR222,
LINC01623, TRIM40, ENSG00000205464, DUX4L18, HCFC1-AS1, DOCK4, MMACHC, BARD1, GAS2L1, TBC1D2, MAK, ENSG00000225871, NAA50P2, ENSG00000235312, DUSP14, RPL22, WFDC10B, SLC25A4, LCIIAR, ENSG00000226781, NARF, MAN2B2, SAXO4, UGT2A3, GSC2,
ENSG00000259132, KIF21B, NFATC3, MIR6794, RPS4Y1, ENSG00000226577, RNA5SP530, SFT2D2, THOP1, RDH16, CD55, DCTN6-DT, IGHV1-3, GREP1, VCPKMT, HSPB8, SLC39A12-AS1, PCSK1N, EHHADH, PPP1R13B-DT, ENSG00000218027, GFY, RPSAP31, AKIRIN1, ZNF474,
AP1M2, ENSG00000275550, GTF2B, IRF2BPL, CCL27, TLN2, SLC27A3, XXYLT1-AS1, BUD23, ENSG00000279212, CA5B, MGAT4EP, BCHE, LARP6, ENSG00000228283, CPAMD8P1, NKIRAS2, ENSG00000223962, EXOSC6, ENSG00000214815, TRIM11, PRXL2C, ENSG00000229666, ENSG00000200708, ALG11,
ENSG00000267740, LOC105371824, IRF4, GDF3, IQSEC3P2, FBXO15, AC134312.6, WDR36, WDR97, LOC105372068, SEPTIN7-DT, AC087239.1, CUL4B, ENSG00000215156, PCSK2, TENT5C, PSTPIP2, DCANP1, ENSG00000272967, HNRNPA0, AL049651.2, ZBTB17, CRAMP1, AC009093.2, TMEM52,
KCNJ5, QRICH1, DOK3, ENSG00000279579, UBN2, ZNF593, ENSG00000258895, SNX25, ZNF286A, GAL3ST2, ENSG00000257252, ELK1, NUP107, CRYGEP, CD164, LYSMD3, MIF4GD, EFHD2, MLX, ENSG00000274154, SEMA6A-AS2, IL12A-AS1, ACTN2, ENSG00000214820, AC244453.1,
TDRP, SNF8, RAB33A, RPL10, HNRNPA1, OR8B6P, ENSG00000273244, ENSG00000224093, NFE2L1-DT, XPOTP1, RPL21P116, SP7, COL25A1-DT, ENSG00000250156, CUL9, TTC39C-AS1, ARPC5, ARHGAP11A, CHCHD7, MAHAC, WDR17, FHIP2B, IGKV6D-41, NINJ2-AS1, TUNAR,
YWHAEP7, PCDHAC1, RNU1-103P, MIR572, AL121970.1, TMEM234, LMF1, MANBAL, NHLRC1, HAT1, PSMB5, RAPGEF3, MATN2, RANGRF, PIGX, LINC01511, RRP12, ENSG00000224505, ENSG00000224458, G0S2, EMC1, NTN5, NCKAP5-AS2, SREBF2, COTL1,
ZNF319, LINC00561, NISCH, ZNF713, GALM, LOC124904411, LOC101927269, DTNB, MIR7153, CITED4, ENSG00000259910, CRBN, ZNF772, GIPC1, AC034229.3, INSIG1-DT, EMX2OS, MMEL1, SAMD3, SAAL1, LOC100418723, TXNDC9, ENSG00000274760, MYORG, AP000233.2,
POU5F1P3, AJ011931.1, CMTR2, ENSG00000227397, LINC01087, TBX2, CPA5, AC009120.5, CFAP36, CENPO, PHYKPL, ENSG00000248880, TMEM183BP, SETDB1, ENSG00000271181, ENSG00000204429, PLSCR5, SHQ1, NQO2, GXYLT1, ERVW-1, FAM86FP, ADAMTS1, RSRP1, OR6P1,
H4C4, LOC124904546, TMUB1, IQCE, SCRN2, TMEM223, UHRF2, CLCN1, ENSG00000259363, RELA, YIPF6, ENSG00000181135, ENSG00000227604, SLC25A24, POLH, TSPAN14, ENSG00000258404, HPF1, LOC124900228, AL139120.1, PHF8, ENSG00000253845, DPP7, NTAN1P2, PCDHB2,
LOC100129844, AC007991.3, NCF2, BPHL, PRPF3, ENSG00000233410, HERC5, SMPD4P1, EIF2AK4, TRGV5, ZSCAN20, SAE1, PCNX1, SLC30A3, HELLS, VN1R5, ZNF226, ENSG00000280423, UPF3A, SCN3A, DGLUCY, PPP1R1C, DUS3L, DHRS12, HOOK3,
STARD4, ZC3HAV1L, MIR4276, SLC35F5, ENSG00000279748, CMA1, LINC01231, UBAP2L, AMN1, LOC392787, ENSG00000277108, MUC1, TRPV2, RUVBL2, RPL4P6, CATIP, FOXI2, AC022613.2, PRKAR1B-AS2, MYRFL, GABRA5, RPL3P7, ACOT8, CPLX1, LINC01168,
LIN28B, C11orf98P3, TDP2, LINC01194, SMG6, WDR7, ENSG00000258197, SYNCRIP, AL356488.2, AC074032.1, SLC44A1, ZNF709, AC117394.2, ZNF101, EPHA5-AS1, GRM5P1, CRIPT, LINC00161, NFYB, SNRNP35, ENSG00000215110, GSG1L, SELENOF, AL136301.1, SHISAL2A,
DLG3, EYA2-AS1, MPG, LOC100130357, RCN2, KCNH1, KATNB1, ZFP82, AC093726.1, LRRC25, LINC02953, RNU1-114P, SHH, GUSBP2, MYH15, SH3GL1, LOC100287148, ENSG00000240216, AL353732.1, SLC16A3, SOD1P1, AC121764.1, KDM5B, BTG2, FCHSD1,
DSTYK, POLR1HASP, ENSG00000244513, EIF3K, CDK4, STARD10, LYRM4, POLD4, SOCS3, AC245014.3, ZNF559-ZNF177, IMPDH2, CEP250, NFYC, VWA1, CSRP2, EVX1-AS, MTLN, IMPA2, ENSG00000232096, FBXW5, ENSG00000279698, LMNTD2-AS1, ZNF710, AC010719.1,
FBXL17, ENSG00000260735, SLC24A4, DPEP1, SIRAL1, MCEMP1, NUDT9, MIR9-1HG, RAB12, CHCHD1, AC016396.2, GATD1, MIR4736, PIP5K1A, AL109976.1, HDAC4-AS1, Z99774.1, FAM111B, EXOSC10, GXYLT1P7, MTMR8, WAS, GLTPD2, ENO2, ELAVL3,
CPQ, ZNF324, ST8SIA5, ENSG00000213409, HEATR5B, CALHM5, ENSG00000236519, AC027335.1, MPHOSPH6, CWC15, P4HA2-AS1, ENSG00000231471, DRC7, ENSG00000230796, AC120498.6, VSTM5, NME1, STAC, ENSG00000240708, AL355870.1, AGAP2-AS1, ZNF708, ENSG00000271949, KCNK6, FAM124A,
ENSG00000242687, ENSG00000279378, ABCC5, AL122035.2, SLC48A1, GNG5, KLF4, CASC9, ALDH6A1, HPS4, BTG2-DT, HOTAIR, ENSG00000228685, ENSG00000225398, PHF11, AC020656.2, ENSG00000237398, ADH7, OR5H5P, ENSG00000272273, AP006623.1, AP1S1, LOC124904695, THEM4, CMC1,
ENSG00000273299, MIR3181, ENSG00000268849, ENSG00000236549, AGMAT, C3orf70, FCER1G, SLC25A3P1, ELOBP2, COX10, INO80B, ABLIM3, RPS2P1, QRFP, ENSG00000253460, RNVU1-2A, PPP6C, RN7SL266P, SNORD58A, FLT1, IFT52, ENSG00000244561, PIP4K2A, CCDC196, PM20D2,
SLC2A9, SIRT3, ENSG00000269961, ENSG00000235060, MIR1273C, CTC1, PPAN-P2RY11, DUSP15, LINC-PINT, DYRK3-AS1, SOX13, AC009487.1, CCDC66, ENSG00000223749, PIP4P1, CADM4, ZNF579, ENSG00000248986, ENSG00000249109, SFR1, WDR44, KLF10, SEPTIN8, LOC100422300, ZFPM1-AS1,
DGKD, ENSG00000254010, FDX2, AL136361.1, GYPB, TLR12P, NDUFA10, DCAF12, PLA2G4A, NSUN4, ENSG00000234713, TESC, AL161756.1, ENSG00000258653, ARK2C, TMPRSS11E, TTYH2, MAGI3, ENSG00000232624, ZNF473CR, ENSG00000261299, MRPS34, BCL7A, EMP1, NXT2,
MPHOSPH9, CIC, SLIT3, CCDC175, ENSG00000230306, Vault-3, HRC, MIR1322, ACSL1, FMC1, AL031985.3, AC105393.2, TP53I13, ENSG00000251682, ENSG00000279221, AL359182.1, PPIL3, HMGA1, AL139123.1, LRCOL1, MSX2, MIR4645, MAP1B, CCDC107, MTO1,
FBXW7, OLFML2B, EYS, LINC02002, ENSG00000248767, TMEM179B, ANKRD26P4, PTGDS, ENSG00000214908, NPTX2, FAM217A, AC091951.2, NOAZFP, IARS2, SNAI2, ZNF791, LMAN1L, HDAC9, AC021549.1, IL1A, ENSG00000273154, ASCC2, ENSG00000220745, RIIAD1, AP001267.2,
PLEKHA1, SIMC1, PDE5A, DEGS1, B4GALT5, PTPRD-DT, AC004946.2, CD200R1, CD53, GBF1, AGK, FAM86EP, LOC124900188, ENSG00000232903, SLC31A1, VPS25, NEURL2, MIR545, SNTB2, COQ8B, ENSG00000225446, AC011586.1, DEXI, FUT6, BASP1-AS1,
RNASEH1-DT, GAN, PSD3, PPP2R3B, ANP32B, SGPP2, STEAP1, FHIP1A-DT, ENSG00000245694, CRIM1-DT, CENPB, MYO5A, HBEGF, PARP15, MIR148A, RASGEF1A, CYP39A1, ENSG00000254271, ENSG00000253633, SOX14, PTPN14, MCIDAS, LOC107986208, ENSG00000280032, DAW1,
EMILIN1, ENSG00000214369, AC091180.3, KPNA6, ZNF777, ROCK1P1, ENSG00000266950, ENSG00000264527, TESPA1, SACK1G, ZNF419, CFAP45, ENSG00000235338, AC092652.2, NDUFS1, SRD5A3, CYP1A1, RIOK1, RN7SL477P, LOH12CR2, LINC02749, AC087521.1, LOC101927708, SEZ6L2, RNF220,
CISD2, ADAP1, FCMR, ENSG00000282907, MYL6, ST8SIA4, ENSG00000237525, AC092634.4, ENSG00000269469, ENSG00000234571, WNK2, TBCC, IGHV3-23, STRIP1, ADARB1, HECTD1, AL031432.3, STK38L, H3C9P, ENSG00000261423, PLCXD3, RWDD4, TYK2, MED23, DNAJB2,
LRRC27, WNT6, ENSG00000270982, ENSG00000251445, ENSG00000272896, ACAP1, LINC01068, SP5, NDST4, MDH2, FBXO28, HYAL2, AC010335.1, CIMIP5, FUZ, RAET1L, PCDHB14, HLA-DPA1, AC008164.1, CD70, ZEB1-AS1, SLC30A10, SHFL, OSCP1, ACVR2B-AS1,
ENSG00000217801, ENSG00000280734, PLEKHG4B, RUFY2, ENSG00000249673, CYB5D2, PSMA6, SLC22A15, JMJD7-PLA2G4B, ACTR1AP1, SOAT1, CRTAP, AL133551.1, PIAS2, AC004944.1, AGXT, ZNF569, ENSG00000271335, AC016876.3, LRRC4C, ODAPH, SLC43A3, MIR34C, AL589923.1, ENSG00000257355,
AC060766.6, ODF2, AC027243.2, MACROD2, HTR7, AL162591.2, ZNF141, KMT5B, GTF2A1, TERLR1, ZFP2, AC100871.2, ZNF341, PIERCE1, LOC124902860, LINC00327, DRC11, GPR160, DBX2, SAXO5, CHRDL2, ENSG00000226355, BMI1, ENSG00000212127, RN7SL636P,
COL16A1, ENSG00000251572, THBS3-AS1, DCAF8, MARK2, RPUSD2, ENSG00000227543, FLRT2-AS1, POU2AF1, TIPRL, STK32C, PHTF1, MEIS1, LOC107985101, IHO1, SLIT2, EGFR, SHISAL1, SLC25A31, HDHD5-AS1, ENSG00000282199, LPCAT3, PCGF6, ENSG00000269303, ANGPTL6,
ING1, AC007527.1, MIR3926-2, VPS8, GPAM, GCAT, RNU5B-1, LOC105374088, PTMAP5, TMED4, ZNF335, RNU2-27P, PPP1R9B, UBA6, ENSG00000225975, ADAMTS15, HS3ST1, MROH6, POLN, AC018607.1, LRRC38, HDAC11-AS1, DGCR5-1, ENSG00000260170, ENSG00000236677,
TBC1D14, SHF, CFAP90, MMP25, P3H4, VSTM2L, STRN3, AP003498.1, G2E3-AS1, CD86, LMNA, EBAG9, MAST4, PSMB10, TCP11, AL451085.1, ARRDC1-AS1, AQP11, CCDC32, TMTC2, LINC02230, LINC03100, ENSG00000256721, ZRANB2-DT, AC020910.5,
SPATA2, MIR1244-4, KCP, EIF3G, ACKR3, ENSG00000233806, FCRL1, LILRA4, HPCA, LTAP1, BLOC1S5-TXNDC5, ENSG00000257319, MAPKAPK3, ENSG00000273341, TRIM10, BST1, TUBB8P7, LOC100422398, SNORD115-38, RPS17P1, AMN, ZNF112, PABIR3, TMEM165, TUBB8P6,
RPS27L, LINC02323, ARHGEF9, AP000350.5, DNAJA1, ENSG00000271343, EMD, TMEM222, ENSG00000259307, LIX1L-AS1, DUSP10, ENSG00000264116, ENSG00000215905, IARS1, EPB41L4A, TKT, C4orf46, CCDC177, ENSG00000227702, AC010834.1, SEC24D, PRTFDC1, ACVR2A, ENSG00000237754, DGKA,
ADGRG6, ENSG00000254114, CYP2U1-AS1, EIF2B1, SAC3D1, AC061975.4, HAGHL, LARGE-AS1, TRMO, ARL6IP5, PEX14, ZNF471, PCNX3, HPN-AS1, SFI1, YPEL3, IMP4, HMCN1, ZNF622, SNORA26, RNF223, ENSG00000259171, ADAM19, AF067845.5, LINC01647,
XYLT2, MYEOV, ENSG00000280778, NUP155, ATP5MC1, NEK5, MYO6, GGT6, SIAE, GPA33, PRR19, GATA3, FXYD1, KRT7, FAM222A-AS1, COPA, DNAH10, VASN, ENSG00000283403, C8orf44, LIAS, POLR2J, ZNF470-DT, ATP5MF-PTCD1, COX5A,
LHX9, C10orf95-AS1, VEZT, LAMTOR2, ENSG00000277878, AC015726.1, BUB3, GPI, STK40, AC027031.2, EPHX2, ADGRE1, FAM167A, ENSG00000215154, RFKP2, PSME1, TMEM229B, ENSG00000273537, LOC100288510, MORC2-AS1, ALG10, LINC02281, OAZ1, ENSG00000261514, SYT6,
FKBP6, RNF145, NUDT1, ITLN1, ZCCHC10, EXOC8, SEMA6A-AS1, DHX37, ARHGEF7, MED26, BET1L, OSTM1, ENSG00000219565, RBMS3, ENSG00000279811, RIC1, AC131157.1, ENSG00000248235, MYBL1, ENSG00000232065, KRTAP10-1, ENSG00000228702, ENSG00000253801, BFAR, TBP,
ARSB, SLC12A2-DT, ENSG00000272410, CFL1, PEMT, MSL3, FZD9, ENSG00000227790, TUBA1C, ENSG00000179082, MIR5700, ASPSCR1, GPC5, LINC02912, CRISP2, LOC124902108, LINC00578, BMPR1A, EPHA8, SNRPA, ZNF154, SIPA1L3, TM9SF2, ENSG00000272269, FAM3C,
NIBAN2, LINC02683, ETF1, LINC02532, AL512598.1, PFDN4, CSF2RA, STARD7, HTR7P1, ZNF536, AC105046.1, RPLP0P2, GGT1, SLC15A4, STEAP4, RHCG, AC005856.1, BHLHE40, CDS1, ENSG00000228532, CNGA4, IRX6, ZEB1, RGPD4, SLC50A1,
AP003354.2, LOC645967, AC034102.3, HPS6, ENSG00000259246, AC092720.1, TGM4, LYPD3, UBA5, ENSG00000176289, LINC03034, STK24, ENSG00000229658, APEH, PALM, RBCK1, AC011815.2, RN7SL592P, BRCA2, WAPL-DT, AC147067.1, RETREG1-AS1, SNHG4, RNA5SP208, H2AC8,
LUZP4P1, ANKRD62, LINC01779, ANKLE2, ENSG00000214433, LINC02074, AJ003147.1, IFI44, NLN, HBQ1, FAM219A, RNU6-446P, SMIM17, UGT2B10, UBR2, ENSG00000229155, PRKCSH, WDR31, RAB22A, EDEM3, ZNF567, MMP17, UBE2K, ENSG00000242262, IGHD3-22,
TPO, ADGRE2, LURAP1L, HEMGN, AC007390.2, LIPG, HOXA10-HOXA9, KLK6, TLCD4, PPP1R15B, CAGE1, ENSG00000261202, ENSG00000279069, MAPDA, LINC01947, CCDC106, LINC02159, ASIC1, ENSG00000237499, CARS1, RNA5SP475, ENSG00000264775, AL591845.1, SPAST, DPYSL2,
AC074327.1, ENSG00000187999, USP38, AC087289.5, ENSG00000270412, ZNF425, LINC01582, JAGN1, ZBTB24, IGLJCOR18, MGP, MINDY1, SP3, ENSG00000267312, PDGFD, ENSG00000248422, SLAMF8, SRCAP, CU104787.1, ENSG00000261226, AL031280.1, GOLGA5, CEP15, HUS1, ENSG00000248015,
ZNF439, MORN1, CTNNA2, CLCC1, ENSG00000233236, SMIM14, PACS2, RAB33B, ENSG00000279591, HIGD2A, TMTC1, LOC100505942, MIR548J, AC010336.1, PLA2G7, TTBK1, BARX1-DT, SEC61B, H2BC6, KIAA0586, ELF3, FN3KRP, NECTIN4, MT-TD, C5orf46,
GRK4, MC4R, EEF2KMT, ELOA3D, RAB3IP-DT, LAMTOR5-AS1, RBFA, NRCAM, TRAJ22, ID4, STMP1, ZBTB41, SLC35A1, DPF2, SUPV3L1, REV3L, ENSG00000236957, ENSG00000256500, FAM78B, CDIN1, RAB3C, TMEM151A, CDC50A, SNHG15, EFCAB8,
SLC33A2, UBP1, NFATC2, ALDH1L1-AS1, AP003392.4, AGER, ENSG00000270282, PTCD2, ENSG00000241621, IGHV6-1, SYT9-AS1, SBF1P1, ZNF614, ENSG00000256742, NECAP1, ZBTB20, RAD54B, CD40LG, LINC02608, LINC02454, GCSAM, AC017104.3, RPL26P10, ANK1, TMEM170B,
C18orf63, RN7SL156P, AC100830.2, SNHG12, RPL23AP39, GIT1, IMPDH1P10, CDV3, AC021491.3, URB1, SNORD24, DMAC2, ATP11A, AL500522.1, ZNF317, TMCC1, ITPKA, AC106744.1, SERTAD3-AS1, ENSG00000232212, ENSG00000186076, ZNF503-AS2, RARRES2P10, AC090049.1, LINC02851,
TNIP2, PARD3B, AC116351.2, SLIRP, LOC101928295, FAM181A, RWDD2B, INS, PARP14, RN7SL812P, MPV17L2, SUPT6H, ZNF845, SHOC1, CSDE1, FLVCR1-DT, CFAP210, GTF3C2-AS2, AC016738.1, RIN3, CCND2, ENSG00000266771, SSPN, ENSG00000267110, PLEKHG1,
SUV39H2, EIF2S2, PLG, ENSG00000226803, PECAM1, POC1B-GALNT4, TRDD3, LINC01569, ROR1-AS1, FAM111A, ZC3H12C, MEF2D, PRPF31, DCTN2, MIR138-2, MKS1, TMEM277P, ENSG00000259498, RAP1GAP2, C1orf74, PARP10, ENSG00000280304, LOC100130731, AC079171.1, AC008825.1,
ENSG00000279656, ENSG00000244649, AC022146.2, DICER1-AS1, AC093752.3, ZFYVE19, CAMP, AP001432.1, RPL12P25, RNU6-1194P, FOXN2, HLA-L, AC026355.2, TMTC3, AC009061.1, ADIPOR2, SGK3, ANKRD30A, ENSG00000273908, TNIP1, MAGEB2, CREG1, IGHM, NOXA1, ENSG00000258560,
DIMT1, SPHKAP, ENSG00000258570, TES, ZNF529, ANK2, EVA1B, ZNF81, PARGP1, NDUFS3, SCP2, CYRIB, FZD6, CCDC185, TTC41P, JAKMIP1-DT, TMEM170A, TMPRSS5, HSPB6, CYP24A1, ENSG00000229559, AF131215.6, JAG2, RPL21P129, AC084125.3,
ABTB1, ADAMTS18, RN7SL236P, ENSG00000249240, TCF24, RN7SL357P, MYLK3, AMDHD2, RADIL, AL732314.6, KRABD3, AC007663.3, HMGB1, KLHL9, ENSG00000277444, NLRP1, ARHGEF6, ABI3BP, WNT3, CPLANE1, TRIT1, GET1, RGPD3, MARCHF4, UQCRH,
ARC, ENSG00000280003, LOC124900221, TJP2, AL133343.1, H1-2, TPT1, AC084125.4, LOC107986375, RNA5SP95, AL133268.3, ARVCF, PLPPR1, MED15, MTARC2, SCIMP, LOC105370645, TPTEP1, RPL30P3, HACL1, SNORD114-11, GABRB3, LDHAL6A, BICD1, SWT1,
RICTOR, BLNK, NKIRAS1, STARD9, SLC25A11, CDCA7L, ANO8, HMG20B, AP003900.1, ACOX1, CFAP20DC, KNTC1, ADGB, RALGPS2, ENSG00000258463, SAT2, MPC1, MT1F, BCL6, ENSG00000254692, WDR4, THAP4, AC110603.1, ENSG00000272969, CUBN,
MIR6893, FLYWCH1, ARNT2-AS3, RNF217-AS1, ENSG00000236307, ENSG00000273595, PCDHGA1, ZMYM5, AC005082.1, TUBB8, AC091153.2, GAPDHP22, VWC2, VTN, ENSG00000235734, CYP19A1, CDK5RAP3, AL049648.1, C1orf210, KLK15, CLXN, ENSG00000235924, UBE2L3, ZNF208, LINC01909,
AC103739.1, CD302, ENSG00000177447, SF3A2, ENSG00000227177, CHLSN, OR2W1-AS1, AL512649.2, DNAJC27-AS1, ASPDH, ENSG00000225931, ENSG00000282502, LOC124900452, AC010761.5, PSMB4, POLD1, ARPIN, ENSG00000225039, FCHO1, TBC1D4, PTCHD4, MINPP1, ENSG00000234515, LOC101927793, SMG1,
ATP5MC3, GLB1L, DTNBP1, DIO1, ENSG00000254225, LINC03021, PXMP2, DKK3, ENSG00000259215, FAF2, SMARCAL1, AP003476.1, ZNF365, PRPSAP1, PLD6, SFXN1, AC008601.1, PSIP1, COA5, MIMT1, PSPN, ENSG00000233792, MRGPRX3, GALK1, DEPDC1,
SRRM1, ENSG00000267047, ENSG00000247872, CNKSR1, ENSG00000224311, AC142472.1, ASH1L, LINC01707, TTC38, MGMT, C2, USP19, ABCA9-AS1, FZD5, APEX1, INTS11, HOXC4, FANCE, RNU6-664P, AC018731.1, DSCAM-AS1, ENSG00000237263, PPIH, MS4A4E, AC139149.1,
ENSG00000197214, ELP2, AL161896.1, UNC50, DYRK1B, ADARB2, EFHC2, ENSG00000269021, AL008635.1, AL449266.1, STX2, SHANK1, NDUFA5, RDH8, ENSG00000280355, MKRN3, ENSG00000250385, NDUFB1, ZNF823, FTSJ1, PLCG1, AC239803.1, GLCE, FCGR1BP, ENSG00000213509,
ISL1, SAMD13, TXNDC11, NT5E, AC022007.1, ZNF215, SEC24B-AS1, ENSG00000251467, CPOX, PTPRM, LINC02902, XXYLT1-AS2, AC022726.2, PARLP2, EPGN, ENSG00000239392, FPGS, SRRM2-AS1, RNU1-39P, GNMT, ERRFI1, FAM87A, RNF187, LRRC28, TMEM132E,
AC093523.1, SH3BP5L, TMEM100, ENSG00000241353, CA5A, MFF, SLC35E2B, AC008115.1, ZAP70, RPL39, NDUFA11, SAMHD1, PPP3CB-AS1, GUSBP5, LINC01694, COPG2, RPL7AP77, MAGI2-AS3, PTPN1, KLHDC1, LINC01607, PDGFB, ENSG00000231703, NKX6-1, NBEA,
PSMA4, ENSG00000263020, ASXL3, MIR22HG, AL645608.1, PPP2R5A, DDX60L, DNAH9, ENSG00000267592, DGKI, AC074050.2, RBL1, RFWD3, C15orf40, LDLRAD4, VEGFB, PCBP3, DLC1, ENSG00000255088, CCZ1P1, KRT6C, UBE2F-SCLY, AC100839.2, TPTE, IGSF9B,
AP001496.1, MBD1, SETDB2, PRKD3, DCC, RNU7-160P, UGP2, COMMD5, ADD3, ING3, AC124283.1, NMU, MRPS33, ABHD14B, ZNF79, CSNK1A1, YWHAE, LOC124900402, TPI1, OTOF, EHBP1, AREG, AC073842.2, TSC22D4, SORL1,
LOC101927495, HS3ST2, CASR, ARPC2, OVAAL, TRAPPC2B, ENSG00000196826, NLGN1, RPS2P21, RNU4-39P, STRBP, FAM162A, MAFB, ENSG00000227141, GJD2, TSG101, CRB1, MAL2, ZNF251, FGFRL1, POFUT1, NAA50, GTPBP4, PPEF1, AL109837.2,
CAPG, SYT12, TYRO3, ENSG00000256557, RBM43, SYNPO2L, CDC37L1, BNIP3P37, SLC7A3, RNU6-959P, MTNR1A, AL445493.3, NOL3, LOC124900277, ABCA11P, ENSG00000280187, NDUFB10P2, TIFA, KIF4B, MTF1, ARHGAP4, RASSF3-AS1, KCNB2, ENSG00000247735, COX16,
HSPD1P12, UNC13D, C17orf100, CEBPG, DGKB, HCRTR1, ENSG00000273137, MYCN, CCDC174, MTRR, CYB5R1, CMAS, HIPK3, ENSG00000278382, TAX1BP1-AS1, ARPC1B, LINC02179, KIAA0319L, ENSG00000234761, ENSG00000229949, ABCF3, ARHGEF16, RNU6-92P, ZNF268, TBC1D30,
GAREM2, RAB11A, TRIM62, AC131274.4, PPFIA3, CHMP7, PSMD14-DT, ZBED6, TUBG1, KIFC1, RELCH, MAPRE3-AS1, FRG1JP, ALOX5AP, RNF20, AC127540.1, REPS1, LSM2, CTDSP2, TRAF4, ENAH, TOR3A, MRPL16, SSPOP, RPS6P23,
TEFM, TNC, ENSG00000255166, PELATON, PRKCQ-AS1, OR4K3, RAD9A, AC009065.1, CYB5R2, ZNF433-AS1, MPV17L, RIOK2, VTI1B, ALDH16A1, IGHD4-17, HDAC8, ZBTB4, DHFR, PHYH, NLRP2, ZC3HAV1, ADNP2, GPHRB, DUX4L26, ABHD4,
RPS6KA6, LINC01121, API5, ENSG00000270839, ENSG00000249363, YPEL5, MYL11, HOXA10-AS, CRMP1, MARS2, LINC01354, AL358473.1, LINC02289, OTULIN-DT, KRT14, TOP1MT, LOC107984010, PAK1, CORO7, PAPSS1, SLC6A9, TMED2, HRCT1, HSD52, ARHGEF40,
CYP2T3P, MT-ND1, ENSG00000225914, ENSG00000257341, ENSG00000251405, LINC03050, ENSG00000278953, AC079305.3, ENSG00000228305, ENSG00000269580, DNAJB14, HSD17B1, AC104129.1, UGT2B28, RXFP3, NPTX1, SCG5, TSSK3, PGBD5, C6orf120, RFTN1, COX7CP4, PDCD6, SFRP5, SKIL,
ERGIC2, ENSG00000226055, LINC01342, STXBP5L, RPL35P10, AC000035.1, SBF1, AL512625.2, BICDL2, TRDJ1, C8orf34-AS1, CTAGE10P, PLAG1P1, ENSG00000234617, MIR4304, ENSG00000236182, MOXD1, SPACA9, GALNT10, ACOT9, ANTKMT, AP003472.2, AC087439.1, DNAH3, TAF1B,
PELP1-DT, KIAA1191P2, CRYZL1, MIR1275, TBC1D19, IL4I1, MT1G, ENSG00000228144, WFDC2, ENSG00000236107, LOC105373223, AC015813.4, PABPC1L, GRK6, TXNRD1, RPS25, FNBP1L, CASP3, ZNF169, LOC286177, DDRGK1, PCM1, HID1, COLGALT2, AC010997.3,
ENSG00000260213, HUWE1, CACNG7, GVINP1, LINC01304, ENSG00000282840, AC106745.1, ENSG00000267858, MMP19, RNVU1-3, AL354824.1, ITGB8, ENSG00000254042, LOC124903931, ENSG00000262660, TSSK6, AP5M1, RRS1, CNPY2, ARSJ, HSPH1, ANKRD16, MYLIP, ENSG00000255669, DOK2,
CXCR4, REEP3, CYTH4, EGFLAM, HPS1, RNA5SP429, UPRT, POGLUT1, ENSG00000185638, FCSK, ALK, ENSG00000224157, PI4K2A, CPNE4, OOEP-AS1, ENSG00000280194, IFI27L2, CPSF2, BANF1, SLC31A2, PEBP1, GYS1, TTC21A, PHACTR4, SLC17A5,
BCL6B, FAM86JP, S100A11, Y_RNA, LINC02983, SIRT6, CA11, WAC, ENSG00000198134, ENSG00000228816, AL355075.3, RN7SKP226, ADAMTS7P3, APBB3, ENSG00000226553, DPP4, LY9, ENSG00000227080, FIS1, PTCH1, TMEM258, ENSG00000273812, ETFA, RSAD1, IER3IP1,
EVPLL, PYCR2, NETO1, APOO, PIEZO1-AS1, AL136307.1, RPS2P7, ZNF420, ENSG00000261645, ZNF74, ITFG1, C1QTNF6, ENSG00000224486, RPL34, ENSG00000258956, RNU6-1187P, PAGE5, IQCN, GXYLT2, H2BC18, HSPA8, GMPSP1, DDX6, MICB, CIT,
AC007029.1, UBE3B, BRD9P2, ENSG00000273142, ENSG00000244153, GTF2H3, DCLRE1A, AC239800.2, ITGB4, CCDC59, ENSG00000226226, BBS5, RERGL, ENSG00000235571, AC119403.1, NR5A1, FKRP, CCNT1, SPA17, CELF2, SPIB, KCNMB1, CHST5, XIAP, AGO2,
YKT6, AC009065.5, ENSG00000236165, ENSG00000267173, MSRB3, ZNF565, SLC20A1, ENSG00000270259, CENPS-CORT, PPFIA1, SLC41A1, PIM3, NDUFB2, LINC00506, ANKRA2, RAPSN, ZHX2, ENSG00000258465, RDH14, BFSP1, ENSG00000227288, PRP4K, RAMP2, ENSG00000253560, SLC30A6-DT,
ENSG00000271149, ENSG00000214405, ADAD2, LHX4, LINC00664, ENSG00000254273, LINC02950, UBA6-DT, LMBRD2, ABHD13, TMEM97, ENSG00000250914, ENSG00000249334, ENSG00000230339, AC009812.1, SETBP1-DT, ZNF225-AS1, NMNAT1, DNMBP, FKBP2, ENSG00000279602, NR2C1, ENSG00000214867, AL121989.1, ADD1

Factor: TRIM28 (tripartite motif containing 28)
